# pulmonary hypoplasia

Organism: Mus musculus
Source: Mouse Genome Informatics, Mammalian Phenotype annotations of single-gene genotypes

decrease in the number of normal cells in normal arrangement in the lung, typically resulting in decreased size

Genes whose perturbation gives this phenotype (63):
- Rdh10 (retinol dehydrogenase 10 (all-trans)): Rdh10<trex>/Rdh10<trex> PMID:17473173
- hpld: hpld/hpld PMID:11818962
- Cilk1 (ciliogenesis associated kinase 1): Cilk1<tm1.1Zfu>/Cilk1<tm1.1Zfu> PMID:28380258
- Cplane1 (ciliogenesis and planar polarity effector 1): Cplane1<b2b012Clo>/Cplane1<b2b012Clo> PMID:25877302
- Fgfr2 (fibroblast growth factor receptor 2): Fgfr2<hob>/Fgfr2<hob> PMID:24956260; Fgfr2<tm1.1Dor>/Fgfr2<hob> PMID:24956260
- Cby1 (chibby family member 1, beta catenin antagonist): Cby1<tm1Ktkm>/Cby1<tm1Ktkm> PMID:21049041
- b2b2736Clo: b2b2736Clo/b2b2736Clo
- b2b3077.2Clo: b2b3077.2Clo/b2b3077.2Clo
- Wnt5a (WNT family member 5A): Wnt5a<b2b3077.1Clo>/Wnt5a<b2b3077.1Clo>
- Bag6 (BCL2-associated athanogene 6): Bag6<tm1Pmc>/Bag6<tm1Pmc> PMID:16287848
- Kif7 (kinesin family member 7): Kif7<dda>/Kif7<dda> PMID:23650387
- Mapk6 (mitogen-activated protein kinase 6): Mapk6<tm1Melo>/Mapk6<tm1Melo> PMID:19805361
- Ccn2 (cellular communication network factor 2): Ccn2<tm1Kml>/Ccn2<tm1Kml> PMID:18213577
- Foxf1 (forkhead box F1): Foxf1<em1Vvk>/Foxf1<+> PMID:31199666
- Pcsk5 (proprotein convertase subtilisin/kexin type 5): Pcsk5<vcc>/Pcsk5<vcc> PMID:18519639; Pcsk5<tm2.1Prat>/Pcsk5<vcc> PMID:18519639
- Wt1 (WT1 transcription factor): Wt1<tm1Jae>/Wt1<tm1Jae> PMID:17071579
- Pbx1 (pre B cell leukemia homeobox 1): Pbx1<tm1Mlc>/Pbx1<tm1Mlc> PMID:11566859; Pbx1<em1Dunw>/Pbx1<em1Dunw> PMID:31625560
- Nkx2-1 (NK2 homeobox 1): Nkx2-1<tm1Shk>/Nkx2-1<tm1Shk> PMID:10401665; Nkx2-1<tm1Jaw>/Nkx2-1<tm1Jaw> PMID:12829717
- Nubp1 (nucleotide binding protein 1): Nubp1<m1Nisw>/Nubp1<m1Nisw> PMID:23028652; Nubp1<m1Nisw>/Nubp1<tm1a(EUCOMM)Wtsi> PMID:23028652
- Nfib (nuclear factor I/B): Nfib<tm1Hsch>/Nfib<tm1Hsch> PMID:11850179; Nfib<tm1Hsch>/Nfib<+> PMID:11850179
- Acan (aggrecan): Acan<cmd>/Acan<cmd> PMID:2682579; Acan<cmd-Bc>/Acan<cmd-Bc>
- Fubp1 (far upstream element (FUSE) binding protein 1): Fubp1<tm1.1Dlev>/Fubp1<tm1.1Dlev> PMID:26774856
- Zfpm2 (zinc finger protein, multitype 2): Zfpm2<tm1Sho>/Zfpm2<tm1Sho> PMID:10892744; Zfpm2<lil>/Zfpm2<lil> PMID:16103912
- Gli2 (GLI-Kruppel family member GLI2): Gli2<tm1Alj>/Gli2<tm1Alj> PMID:9731531
- Mks1 (MKS transition zone complex subunit 1): Mks1<krc>/Mks1<krc> PMID:19776033; Mks1<tm1a(EUCOMM)Wtsi>/Mks1<tm1a(EUCOMM)Wtsi> PMID:23454480
- Cxcl16 (C-X-C motif chemokine ligand 16): b2b498Clo/b2b498Clo
- Pkd1 (polycystin 1, transient receptor potential channel interacting): Pkd1<tm1Jzh>/Pkd1<tm1Jzh> PMID:9326937
- Fendrr (Foxf1 adjacent non-coding developmental regulatory RNA): Fendrr<tm1Vlcg>/Fendrr<tm1Vlcg> PMID:24381249
- Hbegf (heparin-binding EGF-like growth factor): Hbegf<tm1Dcl>/Hbegf<tm1Dcl> PMID:12773386
- Fen1 (flap structure specific endonuclease 1): Fen1<tm1Bhsh>/Fen1<tm1Bhsh> PMID:17283043
- Celsr1 (cadherin, EGF LAG seven-pass G-type receptor 1): Celsr1<Crsh>/Celsr1<Crsh> PMID:20223754
- Lox (lysyl oxidase): Lox<tm1Soin>/Lox<tm1Soin> PMID:16192629
- Wnt2 (WNT family member 2): Wnt2<tm1.1(rtTA)Eem>/Wnt2<tm1.1(rtTA)Eem> PMID:19686689
- Wdr35 (WD repeat domain 35): Wdr35<yeti>/Wdr35<yeti> PMID:21473986
- Tgfb3 (transforming growth factor, beta 3): Tgfb3<tm1Jhg>/Tgfb3<tm1Jhg> PMID:7493022
- Prrx1 (paired related homeobox 1): Prrx1<tm1Jfm>/Prrx1<tm1Jfm> PMID:15117820
- Myog (myogenin): Myog<tm1Whk>/Myog<tm1Whk> PMID:10696067
- Mmp14 (matrix metallopeptidase 14 (membrane-inserted)): Mmp14<tm1Hbh>/Mmp14<tm1Hbh> PMID:15739229
- Fgf9 (fibroblast growth factor 9): Fgf9<tm1Dor>/Fgf9<tm1Dor> PMID:11493531; Fgf9<tm1.2Fwan>/Fgf9<tm1.2Fwan> PMID:16496342
- Tmem132a (transmembrane protein 132A): Tmem132a<tm1a(KOMP)Wtsi>/Tmem132a<tm1a(KOMP)Wtsi> PMID:39385148
- Tbc1d32 (TBC1 domain family, member 32): Tbc1d32<b2b2596Clo>/Tbc1d32<b2b2596Clo>
- b2b3077Clo: b2b3077Clo/b2b3077Clo
- Shh (sonic hedgehog signaling molecule): Shh<tm1Amc>/Shh<tm1Amc> PMID:15305287; Shh<tm1Amc>/Shh<tm1Amc> PMID:9768363
- b2b2736.2Clo: b2b2736.2Clo/b2b2736.2Clo
- Pcnt (pericentrin (kendrin)): Pcnt<Gt(RRU388)Byg>/Pcnt<Gt(RRU388)Byg> PMID:25220058
- Mirc1: Mirc1<tm1.2Tyj>/Mirc1<tm1.2Tyj> PMID:18329372; Mirc1<tm1.3Tyj>/Mirc1<tm1.3Tyj> PMID:18329372; Mirc1<tm1.2Tyj>/Mirc1<tm1.2Tyj> PMID:26029871; 1 more
- Rspo2 (R-spondin 2): Rspo2<tm1Nuv>/Rspo2<tm1Nuv> PMID:17904116; Rspo2<tm1Suda>/Rspo2<tm1Suda> PMID:19233133
- Adam17 (a disintegrin and metallopeptidase domain 17): Adam17<tm1Imx>/Adam17<tm1Imx> PMID:11254358; Adam17<tm1.2Wesh>/Adam17<tm1.2Wesh> PMID:24142516
- Wnt7b (WNT family member 7B): Wnt7b<tm1Eem>/Wnt7b<tm1Eem> PMID:12361974
- Sox11 (SRY (sex determining region Y)-box 11): Sox11<tm1Weg>/Sox11<tm1Weg> PMID:15254231
- Col2a1 (collagen, type II, alpha 1): Col2a1<Dmm>/Col2a1<Dmm> PMID:8192242
- hle: hle/hle PMID:19614604
- Tcf21 (transcription factor 21): Tcf21<tm1Eno>/Tcf21<tm1Eno> PMID:10944221; Tcf21<tm1Jrt>/Tcf21<tm1Jrt> PMID:10572052; Tcf21<tm2Eno>/Tcf21<tm2Eno> PMID:10944221
- Greb1l (growth regulation by estrogen in breast cancer-like): Greb1l<em1Cjea>/Greb1l<em1Cjea> PMID:29100091
- Ift88 (intraflagellar transport 88): Ift88<cbbs>/Ift88<cbbs> PMID:19036983
- Fuz (fuzzy planar cell polarity protein): Fuz<Gt(OSTGST001398)Lex>/Fuz<Gt(OSTGST001398)Lex> PMID:19767740; Fuz<b2b1273Clo>/Fuz<b2b1273Clo>
- Vangl2 (VANGL planar cell polarity 2): Vangl2<Lp>/Vangl2<Lp> PMID:20223754
- Prdm16 (PR domain containing 16): Prdm16<csp1>/Prdm16<csp1> PMID:20007998
- b2b1249Clo: b2b1249Clo/b2b1249Clo
- Cplane2 (ciliogenesis and planar polarity effector 2): Cplane2<b2b2827Clo>/Cplane2<b2b2827Clo>
- Pdgfra (platelet derived growth factor receptor, alpha polypeptide): Pdgfra<tm2Sor>/Pdgfra<tm2Sor> PMID:17568391; Pdgfra<tm2Sor>/Pdgfra<tm2Sor> PMID:20071345
- Dhcr7 (7-dehydrocholesterol reductase): Dhcr7<tm1Gst>/Dhcr7<tm1Gst> PMID:15005800
- Mycn (Mycn proto-oncogene, bHLH transcription factor): Mycn<tm1Par>/Mycn<tm1Par> PMID:1459449

Identifier: MP:0001178
Synonyms: hypoplastic lung; lung hypoplasia
Parent terms: is a small lung
